B cell, Breast,  Triple-Negative Breast Cancer
Homo sapiens, CellMarker 2.0

Cell Ontology: CL:0000236
Papers: Tumor-Infiltrating B Lymphocyte Profiling Identifies IgG-Biased, Clonally Expanded Prognostic Phenotypes in Triple-Negative Breast Cancer. Cancer research 2021 (PMID 34224371)
Tissue: Breast
Condition:  Triple-Negative Breast Cancer

Marker genes (2):
- CD79A (CD79a molecule): experiment (PMID 34224371)
- MS4A1 (membrane spanning 4-domains A1): reported as CD20; experiment (PMID 34224371)
